# ZIC1 (Zic family zinc finger 1)

Organism: Homo sapiens
Source: ChEA3 tissue library, heart
Content: genes co-expressed with the factor in samples of this tissue

Co-expressed genes (300):
IDI2, RP11-472I20.5, TRPC5OS, NYAP2, NBPF7P, RP11-157L3.6, MKRN3, REG3G, LGALS9C, CRNN, RP11-119F19.4, SPRR3, ADAM20P1, LGALS17A, CEP164P1, RP11-193F5.4, CYP4A26P, HOXA7, RP11-32B5.2, RP11-605P22.1, RP11-454P7.3, HSD3B1, TRGV5, CDR1, NPM1P23,
RPL23AP51, TRGV4, OR6C68, KRT78, RP11-343C2.7, HNRNPA1P7, RP11-403I13.9, AC018804.6, SCEL, SRD5A2, PLA2G4E, FAM25BP, HSD17B13, DEFB109A, AC131097.4, KRT4, CLCA3P, KCNE2, AC130709.1, OR52H2P, RFPL3S, SAA2-SAA4, RP11-262H14.11, AC010642.2, C4BPA,
TAT, RP11-141C7.5, KRT13, ALG1L2, ANKRD18DP, AC138028.1, GLUD1P6, CCDC192, AC073135.8, CICP6, BCRP1, HSFY2, PPP1R2P1, CTD-2547E10.6, UGT1A6, DEFB109B, FAM91A3P, WEE2, FAM238A, HMGB1P35, XX-FW81066F1.2, RP11-84A14.6, OR5BK1P, CCDC179, RP1-302G2.5,
ACSM4, SAA4, FAM25A, RP11-402G3.3, KRT6C, TEX12, BMS1P22, RPL13AP6, AC009120.3, DRC11L, RP11-795F19.5, PRSS21, RP11-456N14.6, ERLEC1P1, C20orf204, RP13-33H18.1, DMBT1, AC007389.1, HCG22, FAM187B2P, KRT6A, RP11-343C2.9, SMIM2, SPTLC1P1, TMEM238L,
RP11-553K23.2, RP11-885B4.2, PDE4DIPP4, SPDYE2B, RP11-403I13.4, MRPS6P2, RPL7P42, AKR1C8, RPL23AP34, CCDC196, RP11-382B18.5, RPS21P4, CTD-2313N18.7, RP11-213G2.1, MT1DP, RASA4DP, LINC00674, CTXN2, PDZK1P1, CTC-295J13.3, GPR79P, PKD1L3, PCBP2P1, CYP4F2, SRP54-AS1,
MUC5B, TEX21P, SNX18P26, DFFBP1, RP4-614O4.11, TRGV1, SEPTIN14P19, DEFB109D, PRSS51, FTCDNL1, RP11-353N4.5, F11, FAM86B2, RP11-495P10.10, MISFA, KRTAP5-11, CTD-2285G11.1, IL36RN, RPL23AP87, GHRL, OR8T1P, RP13-210D15.4, RP11-755J8.1, RP11-330M2.4, RP11-23J9.6,
AC016582.2, PLGLA, DPYS, MIPEPP3, GLUD1P2, ZBTB32, AC000095.12, HCG27, GOLGA8M, AC005752.10, BMS1P21, OR2A1, C3orf85, PFN1P3, CH17-385C13.2, SMURF2P1, SPINK7, RP11-475I24.9, RP11-128B16.5, RNASE3, NUP210P3, RP11-392E22.5, LRCOL1, IFNG, HLA-J,
RP5-1059H15.1, FAM3D, RP11-643G16.4, PA2G4P4, MEI4, RP11-274B21.13, RP11-64C12.3, PGBD4P3, RP11-100G15.12, MUC22, BMS1P3, BMS1P4, RP11-123K3.4, BTG1P1, RP11-407P15.1, HOXA4, UGT2B7, RP11-401E9.3, RP11-1036E20.7, CD99P1, ENPP7P4, NUPR2, RP11-848G14.2, RP11-206L10.8, RP11-346M5.1,
ATE1OSP, ULK4P2, RP11-508N22.9, ADAD2, XXBAC-BPG181B23.6, ZNF839P1, PPIEL, BP-2171C21.2, SCGB1A1, RP3-465N24.5, TRDC, RP11-506K19.1, GCSHP3, KRT5, OFD1P6Y, RPSAP41, ANKRD20A11P, BMS1P7, ACMSD, PSCA, RP11-69H7.2, TMED6, RP11-50E11.2, RP11-55J15.2, MRPL35P3,
AC010547.9, SUGT1P1, RP11-177B4.1, ATP2C2, SUGT1P3, MGAM2, AC144568.4, RP5-937E21.8, PLGLB2, PIGBOS1, ALDH3B2, RP11-834C11.7, AC090958.5, IMPA1P1, INHCAP, ZNF705A, FLRT1, RP11-403P17.5, SPDYE18, ANKRD20A9P, AC004381.8, PPP1R42, ACOT6, RBBP4P2, AP002884.2,
CH17-478G19.2, ESRRAP2, RNF186, DPPA2P4, OR7E126P, RNASE7, ERICH6, ULK4P1, CALHM6, RP11-15B24.3, VPS11, MS4A15, EEF1DP7, IGKJ1, RP11-1221G12.2, RP11-204M4.2, RP11-346J10.2, ANKRD20A2P, RP3-454G6.2, TP53TG3, TRGV2, AP005242.1, ZP3RP, RP11-73B2.6, RP11-6B6.3,
CCDC200, ATP6V0D2, RP11-17M15.2, ATP13A5, LY6D, HNRNPCP2, RP11-119D9.4, ST3GAL1P1, RP11-474N8.9, RP11-1223D19.2, OR6U2P, RP11-497H16.7, UBE2U, GS1-259H13.13, RP11-145E5.5, ENO4, AQP2, Z97634.3, CT62, TPTE2P6, TRIM26BP, UGT2B10, RP11-434D12.1, YTHDF3, RP11-1277A3.2
